Organism: Homo sapiens
Source: ChEA3 tissue library, ovary
Content: genes co-expressed with the factor in samples of this tissue

Co-expressed genes (300):
RESF1, ZNF528, ZNF268, ZNF429, BNIP3P38, CTD-2245F17.3, ERBB2, DHRS2, ZNF772, OR13Z3P, CTD-2666L21.1, ZNF543, ZNF730, OR52Q1P, IPO8, CXADRP1, H2BW2, ZNF729, OR4K12P, H2AC14, ZNF610, H3C3, BNIP3P24, VSX2, ZNF85,
AGGF1P2, OR13Z2P, CTC-352P4.1, H3C2, CEP78, RP11-95J11.1, GSTM2, RP11-84A14.6, AL050303.11, DNM1L, RP11-235D19.4, RP11-2G1.2, RP11-477J21.2, RP5-1021I20.4, ZNF682, RP11-546M4.1, FAM8A2P, RP5-1024G6.9, ZNF680P1, RP11-577N1.2, RAX, SNX6P1, MTND2P6, H2BC13, AC017078.1,
SLC22A6, RP11-337C18.4, CICP5, RP11-844G16.1, GSTM5P1, RP11-393K19.1, FCF1P9, OR2AD1P, RPL23AP51, ELAC1, RP11-109N23.1, RP6-204F4.2, RP4-725G10.3, SDAD1P2, MSANTD2P1, HMGB1P7, OR2N1P, ZKSCAN8P2, MTND1P36, CTD-2230M5.3, TYRL, KCNMB3P1, PALB2, RP5-947P14.2, CARTPT,
RP11-342F21.1, RP11-471G13.2, RP11-466J24.1, MRPL20P1, NDUFB9P1, ZNF701, KRT18P4, GOLGA6L3P, CAPRIN2, ZPR1P1, VN1R8P, RP11-641C17.4, RP11-347J14.4, H2BC14, AP3S1, ZNF726, FAM30B, IPO7P2, RP11-467L19.8, UBQLN3, KRT8P13, AC092835.2, RPS3AP43, PRB3, PADI6,
RP11-361F19.1, CTD-3018O17.6, RP11-3L10.3, GSX2, ACTL9, ZNF816, KRT18P43, RP11-432I13.6, BNIP3P30, RPSAP16, SNX19P1, RP11-857B24.2, TRAV23DV6, IL5, MTCO2P31, ZNF525, SYT16, OR52Z1, CNTNAP3P5, MGA, CASS4, SLC25A27, CTD-2561J22.2, H3C10, RP11-204M4.1,
ACTN3, AC073465.1, RIMKLBP1, TCF24, RP11-289I10.2, TBC1D3P3, CTC-563A5.4, MIEN1, ARHGEF12, ZNF585B, AMHR2, GALNT1, USP12PX, AFG2A, ZNF845, RP11-767N6.2, RP11-19G24.1, ARL2BPP2, NSG2, ZSCAN18, ST13P19, HAPSTR1, ANKRD30BL, PPP1R1B, RP11-81M19.1,
ZNF37A, H1-2, MTND4P15, BNIP3P36, L3MBTL3, CPSF4L, MIB1, HMGB3P10, MFAP3L, ZNF354C, OR8B2, ZNF570, ZIK1, KDM6A, VN1R85P, H2BC17, PCDHB16, ZNF137P, RP11-177B4.1, RP11-50I19.1, ZNF69, SLC44A1, RP11-447G11.1, RPSAP74, HERC5,
AC008155.2, MTCO2P32, CTD-2287O16.3, THUMPD1, H2AC4, H2BC5, RP11-311P8.2, ZNF594, ZNF204P, H1-6, PRCD, POPDC3, ZNF140, UNC79, RP11-21I4.3, CRYGGP, RP11-515C16.1, CPLANE1, RP11-278C7.2, ZNF160, MTATP6P31, AC016716.1, PTPRVP, RP11-742D12.1, ZNF879,
NEK5, ZFP30, ZNF98, MTATP6P15, ZNF468, H2AC8, RP11-474L11.5, H2BC11, H2AC12, BNIP3P26, RP11-690D19.4, ZNF99, FEM1B, RP3-405J10.5, VN1R70P, RFESDP1, ZNF808, ZNF84, RP11-16F15.4, RP11-554D15.2, MTND4P13, ZNF529, ANGEL2, TAOK1, RP11-697E23.1,
ASB16, TRAPPC10, GCNT1, N4BP2, H4C11, ZNF154, TLE1P1, ZNF299P, ZFX, TRAV13-1, C19orf18, CIBAR1, ZNF451, AF196972.3, H2BC3, NDUFAB1P1, CTD-2528L19.3, H2BC4, ZNF304, SPC25, PAXBP1, PDXK, NPIPA7, PTAR1, FGD4,
DUSP16, IGHVII-28-2, LRRC37BP1, PHF3, ZNF549, HTR3E, BNIP3P8, SOBP, NGEF, HMGN1P30, RP11-359H18.2, GMFBP1, BNIP3P10, RP11-44N12.4, SPECC1L, OR10AD1, H2BC12, ELMO2P1, E2F6P4, VSTM5, ZNF681, RPF2P1, FAM86KP, H1-4, TNFRSF13B,
TTBK2, ZNF252P, ZDHHC2, TMED8, SLC9A7, SLFN11, PCYOX1, DGAT2L7P, CA3, RCC2P6, PLCG2, ZNF569, CCDC14, CFAP97, RP11-295P22.2, RP11-570J4.1, APPL1, ZNF849P, ZNF836, RP11-744D14.1, ZNF43, GUSBP6, RP11-673D15.8, EIF1P3, ODAD1

Transcription factor: ZNF606 (zinc finger protein 606)
